Transcription factor: Stat3 (signal transducer and activator of transcription 3)
Species: Mus musculus
Database: DoRothEA
Confidence scale: A (highest, curated) to E (lowest, predicted from motifs or co-expression)

Confidence A, negative mode of regulation (4):
Ltbp1, Pgf, Usp7, Fas

Confidence A, positive mode of regulation (72):
A2m, Bcl2, Bcl2l1, Bcl6, Birc3, Birc5, Ccl2, Ccnd1, Ccnd2, Ccnd3, Cd274, Cdk4, Cdkn1a, Cfb, Chi3l1, Cish, Cops5, Crp, Csrp1, Cyp19a1, Egfr, Esr1, Esr2, Etv6, Fos,
Gfap, Hamp, Hamp2, Hif1a, Hmox1, Hspb1, Ifnar1, Igf1, Il10, Il21, Il2ra, Il6, Il6st, Irf1, Junb, Klf11, Lbp, Mcl1, Mmp10, Mmp3, Muc1, Muc4, Myc, Myd88, Nnmt,
Osm, Pim1, Prf1, Ptgs2, Ptpn13, Reg1, Reg2, Rnls, Ror1, Rora, S100a11, Socs1, Socs3, Stat1, Timp1, Trh, Trp53, Twist1, Vegfa, Vegfb, Vip, Zfp36
